Organism: Caenorhabditis elegans
Source: Alliance of Genome Resources curated wild-type expression

Genes expressed here (7):
- cam-1 (Tyrosine-protein kinase receptor cam-1): (Nematoda Life Stage, in situ reporter) PMID:10476968
- egl-46 (Transcription factor egl-46): (Nematoda Life Stage, in situ reporter) PMID:11274062
- mab-5 (Homeobox protein mab-5): (Nematoda Life Stage, in situ reporter) PMID:1346230
- mig-2 (Ras-related C3 botulinum toxin substrate 1;Signal recognition particle protein): (Nematoda Life Stage, in situ reporter) PMID:9298900
- pig-1 (Maternal embryonic leucine zipper kinase): (Nematoda Life Stage, in situ reporter) PMID:16774992
- toe-2 (Target of ERK kinase mpk-1): (Nematoda Life Stage, in situ reporter) PMID:24961802
- unc-40 (Netrin receptor unc-40): (Nematoda Life Stage, in situ reporter) PMID:8861903

Structure: QL.aa
post-embryonic cell of pedigree QL.aa
Identifier: WBbt:0007275
Parent terms: is a apoptotic cell; is a post-embryonic cell
